# Human adenovirus 52 E3 CR1-beta1 (gene: E3)

Organism: Homo sapiens
Source: Enrichr library Virus-Host PPI P-HIPSTer 2020
Set type: human proteins that interact, or are predicted to interact, with a virus or viral protein
Resource: http://phipster.org/

Genes (244):
ADRB2, ALPK3, APP, ARHGEF11, ARHGEF4, ARRB2, ATP1B1, AXL, B2M, BAG3, BCAM, BRCA1, BTN1A1, BTN2A2, BTN3A1, BTN3A2, BTNL10P, CADM1, CADM2, CADM3, CADM4, CD200, CD200R1, CD200R1L, CD226,
CD244, CD274, CD300A, CD300C, CD300E, CD300LD, CD300LG, CD4, CD7, CD79B, CD80, CD83, CD8A, CD8B, CDC42, CEACAM16, CEACAM19, CEACAM21, CEACAM4, CLMP, CNTN5, COL6A6, CRLF2, CRTAM, CSNK2A1,
CTLA4, CTNNB1, DAAM1, DCC, DIAPH1, DSCAML1, EGFR, EPHA7, EPHB4, ESAM, ESR1, EVL, EZR, FASLG, FCAMR, FCMR, FCRLA, FGFR4, FGFRL1, FLNA, FLNB, FLNC, FLT4, FMNL1, FN1,
GPA33, GRB2, HAPLN1, HAPLN2, HAVCR1, HEPACAM, HHLA2, HLA-A, HLA-B, HLA-C, HLA-DMA, HLA-G, HLA-H, HMCN2, HSPA4, HSPA5, ICAM1, ICOS, ICOSLG, IGF1R, IGSF1, IGSF11, IGSF3, IGSF6, IGSF8,
IGSF9, IL1R2, IL1RAPL1, IL40, ILDR1, INSR, ISG15, ITGA2, ITGA4, ITGB1, IZUMO1, JAM2, JAM3, KAZALD1, KIR2DL1, KIR2DL2, KIR2DL3, KIR2DL4, KIR2DS1, KIR2DS3, KIR3DL1, KIR3DL2, KIR3DS1, KIR3DX1, LAIR2,
LIFR, LILRB1, LILRB2, LILRB4, LILRB5, LSAMP, LY6G6F, LYZ, LYZL1, LYZL2, LYZL4, MAG, MEX3C, MOG, MPZ, MPZL1, MPZL2, MPZL3, MSN, MXRA8, MYBPHL, NCAN, NCR1, NCR2, NECTIN3,
NECTIN4, NEDD8, NFASC, NPTN, NRG1, PALLD, PDCD1LG2, PDE4D, PFAS, PILRA, PILRB, PLAUR, PSG11, PSG2, PSG5, PSMD4, PTGFRN, PTPRB, Q6P2N6, RAB9B, RAD23B, RAP1A, ROBO1, SCN2B, SCN3B,
SCN4B, SFN, SIGLEC1, SIGLEC11, SIGLEC15, SIGLEC6, SIGLEC8, SIGLECL1, SIRPA, SIRPB1, SIRPB2, SIRPD, SLAMF6, SLAMF7, SLAMF8, SMAD3, SPACA3, SPACA5, SQSTM1, SRC, SRPK2, STAT1, STAT3, STMN4, SUMO1,
SUMO2, SYTL2, TARM1, TERF1, TERF2, THY1, TIMD4, TMIGD1, TNFRSF10B, TNXA, TRA, TRB, TRBC2, TRBV12-3, TRDC, TREM2, TREML2, TREML4, TRGC1, TRGC2, TRGV3, TTN, UBC, UBD, VARS1,
VCAM1, VPREB3, VSIG1, VSIG10, VSIG2, VSIG4, VSIG8, VSTM2B, VSTM2L, VSTM4, VSTM5, VWF, WASF1, YWHAB, YWHAE, YWHAG, YWHAH, YWHAQ, YWHAZ
